Organism: Homo sapiens
Source: Enrichr library Virus-Host PPI P-HIPSTer 2020
Set type: human proteins that interact, or are predicted to interact, with a virus or viral protein
Resource: http://phipster.org/

Genes (34):
ILK BAG3 NOTCH2 YWHAH ANXA7 SFN RFXANK ANXA11 CTNNB1 EP300 ANKRD52 SNX1 CUL3 CUL1 BIRC2 CDKN2A GRB2 YWHAQ ING2 GRIN3A ASB8 TAP1 NFKB1 MSN VARS1
YWHAB APP SRC YWHAG YWHAE YWHAZ H2BC21 ESR1 ANXA2

Set: West Nile virus H442 nucleocapsid protein
